# regulation of carbohydrate catabolic process

Organism: Homo sapiens
Source: Harmonizome dataset GO Biological Process Annotations 2015
Set type: biological process

Any process that modulates the frequency, rate, or extent of the chemical reactions and pathways resulting in the breakdown of carbohydrates. (Gene Ontology, GO_0043470)

Genes (34):
ADRA1B, ARNT, DDIT4, ECD, ENTPD5, FBP1, GAPDHS, GCK, GPD1, GSK3A, HDAC4, HIF1A, HTR2A, IER3, IGF1, INS, INSR, MLXIPL, NCOR1, OGT, P2RX7, PGAM1, PHKG2, PPARA, PPARGC1A,
PPP1CA, PPP1CB, PPP1R3B, PPP1R3D, PRKAA1, PRKAA2, PRKAG1, PRKAG2, STAT3

Link: http://amigo.geneontology.org/amigo/term/GO:0043470
